negative regulation of astrocyte activation (GO:0061889)
Mus musculus, miEAA, GO Annotations indirect mature

microRNAs (7):
mmu-miR-1941-5p, mmu-miR-19b-3p, mmu-miR-223-3p, mmu-miR-301b-3p, mmu-miR-3090-3p, mmu-miR-345-3p, mmu-miR-34a-5p
